Organism: Homo sapiens
Source: Harmonizome dataset Allen Brain Atlas Prenatal Human Brain Tissue Gene Expression Profiles
Set type: tissue
Association: gene-tissue associations by differential expression of gene across tissues
Measurement: gene expression by microarray

High expression (1643):
TAGLN, HFE, CD28, CRMA, S100A12, PART1, UGT3A1, FCN1, BLVRB, TEX38, NKG7, FLJ45513, TNK1, CCN4, LINC00926, TMEM236, ARMS2, ZYX, PNPLA5, PROX2, OR10P1, KDM4B, CCDC192, MPZL2, ENTPD4,
EGFL7, LOC389033, OMD, MS4A15, PTBP1, HCG27, TXLNG, ZNF264, MPO, ABCG2, RBPMS, SBF1P1, STAB1, PLAC9, ATG7, TM4SF1, GIMAP5, DNAJC15, CALHM5, MAN1A1, EMP1, EMCN, VAMP5, SRGN, S100A4,
DPH3P1, CD52, CRIPTO, IQCF6, AFAP1L1, DPEP2, LY96, NRBP2, SFTA1P, NFKBIA, VNN2, GMFG, PLAAT5, LIPN, SLC39A13, EGFL8, ECSCR, ACTG2, CPED1, L1TD1, CDC42EP5, GGTA1P, AFAP1L2, RNF144B, GIMAP6,
HCCAT5, TRMT112P6, TRIM34, FAM124B, SAA1, SQOR, CYTOR, DRAM1, HCAR1, FLI1, LAMA4, FAM43A, SERTAD1, POLD4, BATF2, GPER1, C8A, ITGBL1, TGM2, PPCDC, NR2C1, OR7G3, KLRC3, TMEM26, HMCN1,
BMX, GIMAP2, C1orf54, C1QTNF12, PANX3, PLGLB2, RASL10B, VKORC1, BCL6B, NRROS, C16orf95, MYCT1, ACKR1, PLEKHA2, ITM2A, CLEC3B, TMEM141, IGFBP4, MYOM1, RGL1, LINC00954, MS4A4A, SCARA5, CSTA, PPBP,
CSNK1D, TMEM101, RETN, PCAT4, DTX2, GIMAP7, MYLK, MS4A6A, RHD, PTGDR, TP63, HIGD1B, MYL12A, A2M, PAPSS2, S100A8, LHFPL2, FKBP5, CFHR3, HBD, SULT1B1, P2RY14, LRRC25, KATNAL1, SLC26A2,
RHCE, CLDN11, HBE1, SSUH2, CASP4, FGD6, MGST2, CETP, FGR, PLEK2, IL18RAP, PTPRB, MRC1, SSR3, CPD, GIMAP1, TLR9, ITPRIPL2, PRDM5, PRSS35, NCF2, ROBO4, RGS18, F13A1, CKAP4,
SELE, SLC24A1, ZNF70, SLC38A5, ICAM2, CFH, HBM, DAB2, ADGRF5, FBN1, STING1, GPBAR1, BRI3, PTPRS, CLIC2, FOXL2, SULT1E1, RELB, SIX1, FAM162B, PLAU, LYVE1, TLR5, MMP9, LUM,
SLC20A2, LRRC32, ITGA1, SNX8, DUSP23, TMEM204, CRACR2A, KLRC4, PPP1R3B, NR3C1, ADI1, CLEC14A, ISG20, CMKLR1, DAB2IP, CAV1, CLEC2B, CTSG, IL32, PNN, NPCDR1, EIF4E2, SAMD9L, ITGA11, ZBED2,
KDR, IFI35, GZMA, CMBL, DNAJC3, KDELR2, TNFSF10, PTH1R, SGCD, TLR2, OR4M1, CLECL1, SIAH2, DSC1, CRYGN, CARD6, TNN, SLC39A8, PHLDB2, AHSP, FMO1, RHAG, RPEL1, GALNT5, ATL3,
CEBPB, SLC25A43, SEC14L5, PPDPFL, ISX, ANO6, GJA1, S1PR4, CTSL, MAB21L3, CACNA2D4, CTSL3P, WNK4, RBP3, IL1R1, SHC1, CTSLP6, SNED1, TNFRSF10A, LOC344593, OAS2, VASP, KIAA1210, LEPR, OLAH,
ZFP3, SLC66A3, PGM5, SPCS3, TMEM88, LST1, GNGT1, FOXD2, OR2AG2, WDR4, TXNDC5, GYPB, VAMP8, SLC12A2, BMP5, RNASE1, MOB3C, ESAM, WDR86, ECM1, IGF2, KCNE4, TPCN1, HLA-DOA, SMU1,
SLC13A3, SIGLEC1, TACC1, AGR2, IFITM3, GYPA, CYBB, HRCT1, SMAGP, GJC3, STT3A, SERPINB1, APOL6, DNAJB7, RFPL4A, COL1A2, PDZK1IP1, PLB1, BMP6, MRPS10, MVP, CTSC, CD164, HPGD, LILRB3,
ID3, BST1, FAM20A, AOC3, TMC6, IFITM4P, GJB6, APOBEC3B, SNX2, AQP10, COPZ2, FUOM, NIBAN1, LPAR6, ICAM3, CD163, KLRC1, FGL2, CYSLTR1, RCSD1, LOC440434, NFATC4, ARHGAP28, DSP, WDR86-AS1,
UBE2J1, TIMCCP1, REPS2, NBPF8, FOXN3-AS1, SLC7A11, QRFP, BCL2L12, REEP3, TEK, RERGL, CRYBG1, MGC24103, TBX15, SLC37A2, HBBP1, LOC729305, ABCA6, KRTAP4-5, LOC100130938, CD302, TLR4, ESYT1, CAV3, DERL2,
SMCO3, CFP, CBLB, SLC6A13, HLF, HPGDS, S1PR2, RUSC1-AS1, TCEAL8, UACA, CISD2, COL3A1, OLFML2A, PTAFR, SIPA1, CCN3, TMEM258, COL8A1, SLC16A6, LPP, RIN1, YIF1B, SUSD3, LOXL2, FRMD6,
GJB2, MAB21L2, SLC16A6P1, CYBA, IL4I1, CTHRC1, GNG11, SLAMF9, TAMALIN, GPRC5C, PHACTR2, CRABP2, ANXA4, ZCCHC24, SLCO2A1, NXPH4, OR52B4, COLEC12, FAP, OGN, SH3D19, GADD45B, IGFBP1, CD248, KRT1,
CRYBA4, S100A11, DSCR10, RAMP2, MSRB3, PALD1, AOX1, OSTF1, PLEK, SHE, NAT8B, TMEM64, CDH16, KLKB1, KLF5, CHP2, RECK, CCR7, CLLU1-AS1, SLC52A3, S100A9, ZNF750, MEOX2, PROCR, RILP,
CCR1, SLC22A6, ATP8B4, GFI1B, NID2, PSMB10, HSPB2, CRX, PPFIBP1, GXYLT1, IRAG1, CEBPD, ARHGAP29, RNF7, ITGA8, C16orf89, CLDN5, FOXC1, MIR4435-2HG, TGFB1, ASB9, ENPP6, IFI44, SERPIND1, SLC16A5,
EXOC3L1, OR1L4, ACOT9, SRC, SH3TC1, KRR1, IFNAR2, LILRB5, TNFRSF14, WIPI1, OSR1, IL17REL, ADAMTSL4, UQCC5, PCOTH, PPP6C, HACD4, DEFB124, GXYLT2, COL1A1, HIC1, SLC47A1, IFITM2, ANGPTL5, TBXAS1,
CCL13, MTHFR, UBL4B, GPX1P1, BPI, RHOD, TYROBP, LOC171391, PXN, TMEM37, KLC2, TM4SF18, PHGR1, FOLR2, FN1, OLFML3, TBC1D2B, TPST2, APRT, GLT8D2, ALLC, OR10J3, IL3RA, GNGT2, OR51E1,
NMI, OR51G1, DEPTOR, KCNK6, ADORA2B, RAB20, PLD1, IL1R2, LAMA2, MYOF, CD33, IL4R, CEMIP, PCTP, COL5A2, SLC38A11, EMILIN2, POLR1F, VAT1, PLAC8, ACTA2, DKK2, OR4A16, ART4, ZNF366,
ELF4, SYNPO, LGALS1, SIDT1, CAVIN1, HEBP1, GBP4, GIMAP4, ARRDC2, TWIST1, GIPC2, FABP4, CLPSL2, RRAS, CRTAP, RPS10P7, ID1, PLN, CAVIN2, TIMD4, RNF135, AHNAK, ARL4A, MSR1, LXN,
TGFBR2, CASP5, SLC38A6, FCGRT, KLRK1, EMILIN1, ZNF503-AS1, CYTH4, NR1H3, TSSK3, LRRC8C, METRNL, SYTL1, PLEKHG7, LAMB1, GZMM, GIMAP8, PPIC, CHAD, STAT2, MALL, RGS8, USP53, STAP2, SIX4,
CFB, GPNMB, BMP4, SLC2A12, DEFB103B, EFEMP1, GAB3, TCEANC2, ALCAM, GSTA2, CFI, KLF6, ITIH5, CD109, MYOC, SBSPON, IRF2, TOMM20P4, SLC25A37, LINC00671, CTDSPL, LINC00957, NLRC4, RPE, PLAAT3,
TRIM42, ISLR, EHD2, KCNJ15, TIMCC, CAVIN3, RELL1, SLC43A1, SIGLEC11, ARMH3, PTGDS, P3H3, PYCARD, C1QA, PHLPP2, NBPF3, PDGFRB, PDGFRL, GPATCH4, FUT4, TMEM63A, CTSK, OR13J1, CXCL12, CRIPTO3,
NOP10, CCDC68, TRIM38, SAPCD1, CALHM2, RGS10, MYL5, MXRA8, PSMB8, INPP5D, EGFLAM, STAU1, PRDX5, RBMXL3, ITPR2, LINC01549, FOSB, DEFA3, JUNB, KLRC2, HIF3A, MRPS16, B3GNT8, CMTM7, OR10H3,
SEPTIN6, COBLL1, RGPD8, IL6ST, NCF4, SPEM1, MSX1, FERMT3, PPBPP2, CLEC4D, WNT6, TIMM13, HBB, HBZ, IQSEC3P3, PAPLN, MNMIP1, ALAS2, CTBS, HLA-DMB, TMEM134, EVA1B, PRRX2, MPEG1, TNNC1,
SELENOV, ZFP2, IKZF2, CCL5, GUCY2F, ARID3A, FOXL1, GABRP, CHCHD7, SUPT4H1, PRND, C1orf162, EHD4, KDELR1, EYA1, DCN, KDELR3, THAP7, RHOBTB1, PLA2G4A, TIPE2, CYP1B1, CA4, TFEC, KRTCAP2,
HHEX, NBPF11, CASP8, EML4, OXLD1, C7, EDN1, AGMO, FKBP11, PABPC4L, SLAMF8, S100A7, ADGRL4, SMAD3, SLC39A11, IFIT2, ANGPT2, TSPAN4, RANBP3L, C1R, GBP1, IFITM1, CPZ, FGFR1OP2, TNFAIP3,
CARD17P, ALDH1A2, GPR65, COL14A1, DAND5, CYB561A3, ABCB1, HCST, MRGPRF, SLURP1, ERO1A, ADGRA2, TNS1, LYL1, SHROOM1, SLCO2B1, COL12A1, UGT3A2, TMEM35B, HBQ1, SLC6A20, LOC391722, LMAN1, SLFN12, EGFR,
SNTB2, RBMS2, HTRA3, RBP7, STAT6, CREB3L2, ICAM1, CCM2L, SLC6A1, KCNG2, PRRX1, IL6R, SLC40A1, CLEC1B, CDH1, LOC100131294, SPAG4, DHRS3, SPX, PON1, SLC16A12, DLX3, TRIM6, ALOX5AP, CAST,
SLC6A12, LIPH, FOXS1, IZUMO1R, CSF3R, CARD16, FGD5, CCL2, RBM47, TPP2, PPP1R14A, FLT1, DSE, SLC2A1, ADA, TRARG1, TCIRG1, VANGL1, PMP22, LMO2, ADAM12, VWF, CMAHP, ASPN, PF4V1,
ACER3, ANXA11, SLC25A16, OR5K1, ADAP2, SLC6A18, H19, GJA4, ATP5ME, SNAI2, PCDH18, TRABD2B, KLF2, GYPC, KCNK5, GGACT, PLA1A, KCNK15, HEMGN, SLC49A3, DIPK2B, NPC2, COL4A1, TPR, ARHGDIB,
ASIP, EPAS1, OR4C11, IER2, FBLN2, TAS1R1, COLCA1, TMBIM1, GJA3, NBPF15, RHBDL2, RREB1, RHOH, GRN, CPPED1, CRACR2B, GEMIN7, MS4A6E, GPR63, PLEKHF1, CDKL1, DCAF12, JCHAIN, REX1BD, MMRN2,
ESYT2, B3GNT9, SLC22A3, ECM2, MTNR1A, TDRD1, HSD17B2, DEFA4, AIF1, OTUD1, GP1BA, HECA, RAB34, CD34, CALCOCO2, B2M, HAVCR2, CD4, TSR1, BRWD3, HIBADH, CYP2B7P, TNFRSF11A, SLC14A1, DENND3,
EVI2B, TMEM150A, CAPN8, MYO1F, C1S, MPP1, EPSTI1, NPL, SLC13A4, CD5L, USP25, RAPGEF1, GPR34, MAGEA5P, PLA2R1, TENT5C, DEGS1, ABCA1, FBXO24, ADGRF5P2, SRSF2, SCPEP1, RECQL, RAET1E, XKR5,
CCND1, CA5A, ADRB2, MICOS10, CSF1R, KLF9, SOX17, ADH1C, LAIR1, ANXA1, ADD3, CXCR2, DEFB1, PGR, LBX2, TGFBR3, TESC, IGSF6, CD300A, PDLIM2, ATP1A2, ABI3BP, MIR646HG, BCL10, CD14,
LINC00619, HJV, ARHGEF15, EGR2, RAB3IL1, S100A13, ARHGAP45, WNT16, ARID3B, FKBP7, PYGL, DENND2D, IL17B, TBX18, CFD, CDH5, CMTM2, IFI16, PDE6A, RNASEH2C, CSTB, NDUFA2, UQCC4, FAM78A, DDT,
NFKBIZ, LIPA, GAPT, CALCRL, CD93, CEBPA, LGALS9, DAD1, FRZB, CSNK1G3, HEXB, GBP7, EPB42, ANXA2, LAYN, CDH11, ADH1A, SYNGR2, APOBEC3G, IFI27, OLFML2B, WNT3A, TFF3, TCF15, NFE2,
ACP5, DDR2, KLK1, GRAMD2B, GTPBP2, CA1, CD53, GGT5, FCER1G, ERICH4, DNASE1L3, PCCA, IQGAP1, MUSTN1, RNF181, CREG1, ERG, MRPL14, LOC727930, FMO2, KCNJ2, LGALS9C, DPH3, C1QB, JAML,
LCE3B, SYNGR1, RGS5, ARSL, CRIP1, SEMA3D, IL15RA, USHBP1, TMEM100, RHBDF1, GDF15, PLD2, MCTP2, MATN3, WWC2, RHOC, METTL24, MR1, ALDH1A3, FFAR2, SPINK5, C3AR1, APOE, KLF10, SIRPB2,
FMO4, RAB38, ANXA7, CEMIP2, PECAM1, MBNL3, LRRN4CL, ENTPD1, TRPM6, DHRS11, NBL1, EYS, CD180, TMEM14C, KPRP, ADAD1, LOC440895, PRR11, SDF2L1, C15orf62, C1QTNF6, SPPL2A, SVEP1, TMT1B, IFNAR1,
SH2D4A, ANGPTL7, PLEC, ZG16B, GSN, ANGPTL4, PERP, KLF4, PRTG, PLCG2, ACOX2, LINC00545, HBA1, ENG, TAS2R1, SLC30A6, MIMS2, ESPNL, APOBEC3F, ZDHHC3, SLC9A3, FHOD1, PTPRCAP, SP100, ALX3,
FKBP14, LINC00421, RASSF9, PKP2, SLC2A4, KCNE3, FGF17, SLFN11, DCTD, LOC124685, LOC100288860, IL21R, CCRL2, METTL27, CPT2, TRDN, GGCX, PPY2P, ERO1B, LSP1, KLF14, HLA-DPA1, TMC5, CLDN7, FOXO1,
PLCL1, PLA2G7, SLC9A9, SEMA3B, PRSS57, TNFRSF1A, DESI1, GLTP, CXorf65, MELTF, ITGAM, EDN3, TMEM256, SGMS1, CASP10, ARL14, P2RY8, CD2AP, GPRC5B, PKDCC, STIMATE, CYTL1, FBN2, PURB, TWIST2,
P3H1, SLFN5, COL4A2, CD69, ARSI, ITLN1, A4GALT, MAF, SELENOM, VCF1, WWC2-AS2, PARP14, BHMT2, HNF4A, TRAM2-AS1, JCAD, BNC2, LOC100131785, CARMN, ZDHHC20, C1QC, POFUT4, PDPR, TGFBI, TMBIM4,
ARHGAP25, PF4, UBA7, PAMR1, LETR1, CCR5, TNFRSF12A, SIGLEC14, LEPROT, GOLGA6L9, AFP, SLC7A7, ST7-OT3, TMEM117, PIAS1, CLIC6, CNN1, SERPINF1, GSDMD, TNFAIP8, OGFR, TPM2, C6orf120, SDC1, FITM2,
ADAMTSL5, TGM1, FYB1, CPA4, SLC41A1, TOR4A, LSM8, GPX7, KCTD10, PPP1R12B, TCEAL9, THSD1, PRDM6, TNFRSF18, PDGFRA, SFT2D2, PARP12, ITGB3, CD36, SMAD6, MGP, RHBDF2, IL16, ABI3, NUPR1,
LAMC3, C2, LOC284825, SAMD4A, ACRBP, LCP1, NLRC3, EVI2A, C19orf38, JAM2, DAPP1, ALOX5, FCER1A, ZC3HAV1, DCDC2, YOD1, APBB1IP, TFEB, UNC93B1, AMOTL1, OVCH2, ABCC13, SOX7, APOL3, NUDT16,
HTR1F, GPIHBP1, PCOLCE, IFIT1, FER1L4, PRKAA1, PEAR1, EMP3, HSD17B8, TXLNB, TMEM220, CDV3, PAGE2, LAMC1, SH3BGRL, PLA2G2C, PVALB, NCCRP1, SETX, SYNPO2, CLEC4E, STARD8, RAC2, LAMTOR4, PLBD1,
WWTR1, ANXA2P3, NUDT13, VCL, OR6C76, TSR2, CD3G, MLKL, CPM, ZNF175, VASN, LRRC70, GBP5, ARNT2, PKD2, CLIC1, FLNB, UNC5B, VHL, OLFM4, LILRB4, HLA-G, COL18A1, MFSD2A, ELF1,
LRRC39, RAB11FIP1, PNKD, TINAGL1, CASP1, RNASE6, KCNQ4, APOC1, ADAMTS9, ZBTB37, LMCD1, SELP, EVA1A, TLR1, TBX3, LOC100129104, TRIM5, LPAR1, KDSR, CCR2, XPNPEP2, LOC100287852, LOC100270746, MAN2A1, ARHGAP10,
PRLHR, TMEM132C, CLDN22, LOC728100, SF3B5, MARVELD3, SOD3, SCGB3A1, DYNC1LI2, PRMT2IP, UGT2B7, RGCC, OR5M8, LCP2, NEAT1, BANK1, TBX2, RUNX1, MNAT1, IL1RN, SH3TC2, PTPN13, HLA-E, ACVRL1, PTGFR,
PAQR5, MMP25, SRPX2, C1QTNF3, YIF1A, OR11H1, PIEZO1, KRT10-AS1, SLC6A4, CD68, MILR1, DPEP3, MYO18A, APOBEC3D, FAM3D, ZEB1, TRPC6, GPC6, SLC4A4, CMTM6, FHL3, PADI6, CAT, CXorf58, FXYD5,
NOD2, SERPINA3, EIF5A2, FGL1, TLR7, KIAA1671, SLC4A1, CLCNKB, VSIG4, MICB, TRIM10, ERAP2, MXRA5, ERRFI1, ETS2, TRMT13, TMEM176A, CALU, SPTLC3, YME1L1, POLR2A, TPM1, PAGE5, MITF, UGT2B28,
IL10RB-DT, PDSS2, PNPO, DLC1, NID1, GLIPR2, PLSCR4, CPN1, CCL8, GATC, GANC, XBP1, LTBP2, MMP14, BST2, CCDC25, CLEC7A, ALDH1A1, SIGLEC5, THSD4, LCE1D, MRPL37, ARAP1, SRPX, C16orf96,
SLC25A20, ANGPTL2, TTLL13, TMA7, CD59, ST14, MDFIC, ROMO1, ADAM6, EDNRA, CXCL1, LINC01599, RAB32, MLPH, IGFBP7, RAB2A, SNRPD2, TJP1, PLEKHA4, PTF1A, ZC3HAV1L, VIPR1, ASGR2, LOC494141, ITGA2B,
RELN, FHL2, HSPA6, MRPL36, SLC38A4, LCE2C, FOXF2, ITIH2, TPM4, SERPINB9P1, CD63, GCLC, DDX60L, PROK1, TTBK2, MARVELD1, LOC401021, TESK2, DLG1, AVEN, IRAK3, TOP1, KRTAP1-3, SURF4, OR5P2,
MCC, EFNA1, IL17RC, ARHGAP18, CXCL8, CALR, ALX1, SLC50A1, CD9, MS4A7, TMC8, TNFSF15, CDC42EP1, SLMAP, SPRED3, BIN1, DPPA4, STYXL2, SLC8B1, PLEKHH3, PGPEP1, TTN, CAV2, FAM89B, CXCL16,
RASGRP3, NDUFB7, LOC79999, DTX3L, ENDOD1, CPQ, ABTB1, MGMT, RHOJ, AGER, SPARC, OLFML1, SULT1C2, GPX8, HVCN1, CTSZ, EBPL, LIMS1, MGAT4A, MYO1B, NHLRC4, C1QTNF2, NDUFA11, MAGEA2, ZFP36,
PLAC1, GM2A, GATA6, TPSG1, ARRDC4, COL26A1, STRA6, OSM, PTGER4, TMEM89, WDR43, DCLK2, AMPD3, SAMD3, CTSS, RIPK1, CALML4, SIGLEC15, RBMS3, ADAMTS4, FXYD1, SRSF6, FCGR1BP, MAX, ADORA2A,
LCE2B, MAGT1, SGMS2, KCNMB1, SLC25A51P1, UBE2H, ISG15, OR4C16, CYP11A1, SERINC5, DBH, GLB1, C5AR1, MOV10, XYLT2, RCOR2, UAP1L1, RABGAP1L, CALD1, FLNC, SAMD9, ORAI3, ZBTB16, TOMM6, LLPH,
SLC2A4RG, ARSG, ANXA3, FAM120A, PARGP1, TNNI1, RIC1, ANP32BP1, HEXA, ADM, TNFRSF17, ELANE, TRMT61A, IGF1, AADACL4, ITGAL, ANAPC16, OTULINL, CARD9, ARHGAP9, CAPN6, LY75, SNX3, ACSM1, OR8K1,
SLC25A24, PLTP, SUSD6, COL11A1, HBA2, F5, TRPM5, COL13A1, LGALS12, COL8A2, OSTCP1, OASL, C17orf67, ST7L, MFSD1, GBP3, PTGDR2, PFDN5, ARHGAP4, TMEM176B, DEGS2, SLC12A4, FGF3, HERPUD1, LAMB2,
MDFI, HINT2, C1QTNF8, PCED1B, JADE2, NANP, SCGN, RIGI, IL11RA, C1orf115, LRG1, PPIAL4A, NLRP6, FBL, NAALADL1, CLEC9A, RABGEF1, SYTL4

Set: SG in midlateral temporal cortex
